# BDBM50444058

Organism: Homo sapiens
Source: Probes & Drugs

Targets (5):
- AXL (AXL receptor tyrosine kinase): biochemical pActivity 4.68
- FLT3 (fms related receptor tyrosine kinase 3): biochemical pActivity 6.26
- GAS6 (growth arrest specific 6): biochemical pActivity 5.39
- MERTK (MER proto-oncogene, tyrosine kinase): biochemical pActivity 6.22
- TYRO3 (TYRO3 protein tyrosine kinase): biochemical pActivity 5.06
